Organism: Mus musculus
Source: miEAA, miRPathDB GO Biological process mature

microRNAs (8):
mmu-miR-135a-5p mmu-miR-135b-5p mmu-miR-1843a-3p mmu-miR-3078-5p mmu-miR-344-3p mmu-miR-344c-3p mmu-miR-532-5p mmu-miR-582-5p

microRNA set: homeostasis of number of cells
